Organism: Xenopus tropicalis
Source: Gene Ontology annotations
Aspect: molecular function
Evidence codes: IEA electronic annotation

Genes annotated directly (1):
- hoga1: enables, IEA

GO term: (R,S)-4-hydroxy-2-oxoglutarate aldolase activity
Catalysis of the reaction: 4-hydroxy-2-oxoglutarate = pyruvate + glyoxylate. Can act on both the (4R) and the (4S) enantiomers of 4-hydroxy-2-oxoglutarate.
Identifier: GO:0008700
Synonyms: 2-keto-4-hydroxyglutarate aldolase activity
Parent terms: is a oxo-acid-lyase activity
